GO term: type 1 metabotropic glutamate receptor binding
Species: Mus musculus
Database: Gene Ontology annotations
Description: Binding to a type 1 metabotropic glutamate receptor.
Identifier: GO:0031798
Parent terms: is a G protein-coupled glutamate receptor binding
Aspect: molecular function
Evidence codes: ISO sequence orthology

Genes annotated directly (2):
- Dnm3 (dynamin 3): enables, ISO
- Esr1 (estrogen receptor 1 (alpha)): enables, ISO
